Set: bacteria
Species: Homo sapiens
Database: Harmonizome dataset GeneRIF Biological Term Annotations
Set type: biological term
Association: gene-biological term associations from literature-supported statements describing functions of genes
Measurement: association by literature curation

Genes (191):
ADAM17, DUSP3, HSCB, UCN2, MARCO, BPIFA1, CD59, MR1, DEFB103B, CFTR, CEACAM5, NPPB, HSPA8, ITGA3, CEACAM1, SLC14A1, FN1, LCN2, CRP, MYLK, PLA2G2A, LTF, P2RX7, MYD88, GBP1,
ACSS2, TLR4, PGLYRP1, S100A9, HMGB1, IL1B, CIITA, CD1B, ARL8B, WNT11, TNF, DMBT1, KIF1A, CCL2, SFTPA1, IKBKG, ELANE, ACTC1, SELP, IL1A, ADM, C8G, IRAK4, APOC1, MUC3A,
ENPP7, SLPI, LEAP2, CXCL14, TLR5, TLR8, DEFB105A, S100A8, MSR1, MIR93, ITGB1, PON3, NOS2, FPR1, PI3, FOLR1, TMPRSS13, HLA-B, VTN, GNLY, IAPP, CXCL8, DEFB105B, IL13, NOD1,
BCL2, NFKB1, TJP1, IL17A, CEACAM6, NAIP, PTAFR, CALCOCO2, ITLN1, MIR106B, CSF2, MUC7, ACTN3, IFNG, SYK, CITED2, ZBP1, CD4, REG3G, SQSTM1, CSN2, CD86, IL18, CTTN, CR1,
ABL2, CXCL9, CCL3, AKT1, MPO, DEFA3, CD36, MMP8, F2, DEFA6, F2RL1, GAS6, SYP, CD209, H2BC8, NLRC4, RNASE7, OXR1, NLRP3, GBP5, RARRES2, OLFM4, C8A, CD14, MUC2,
FCGR2A, IL6, ATG16L1, C8B, MIF, DEFB4A, BPI, S100A7, PRTN3, NOD2, HIF1A, S100A12, ALPI, LPAR2, REG3A, DEFA5, RNH1, PSENEN, SSTR3, CCR6, TLR2, H2BC4, MAPK3, DEFB104A, MUC1,
TLR9, PRG2, CHGA, UCP2, SLC11A1, MBL2, IL10, TLR7, CEACAM3, H2BC7, CAMP, GH1, TNFRSF6B, DEFB1, PHGDH, MAPK1, CCL11, PLG, MUC5B, PNPT1, EGFR, H2BC6, H2BC21, TAC1, H2BC10,
FPR2, TRABD2A, CSF3, SOD3, IFNB1, MARK2, ARF6, STAT1, ANGPTL4, TNFRSF1A, UMOD, ACAP1, FCN2, MMP9, JUN, LY96
